Disease: congenital muscular dystrophy-dystroglycanopathy type A11
Species: Mus musculus
Database: Alliance of Genome Resources disease annotations
Description: A congenital muscular dystrophy-dystroglycanopathy type A that has material basis in homozygous or compound heterozygous mutation in B3GALNT2 on 1q42.3.
Identifier: DOID:0111230
Synonyms: congenital muscular dystrophy-dystroglycanopathy with brain and eye anomalies, type A11; MDDGA11; muscular dystrophy-dystroglycanopathy (congenital with brain and eye anomalies), type A, 11; Walker-Warburg syndrome or muscle-eye-brain disease B3GALNT2-related
Parent terms: is a congenital muscular dystrophy-dystroglycanopathy type A
Evidence codes: IEA electronic annotation

Associated genes (1):
- B3galnt2 (UDP-GalNAc:betaGlcNAc beta 1,3-galactosaminyltransferase, polypeptide 2): implicated via orthology, IEA based on B3GALNT2 (Hsa)
